Fidarestat
Homo sapiens, DSigDB

Evidence: text mining of abstracts

Genes named with it (1):
- AKR1B1 (aldo-keto reductase family 1 member B): PMID 21900376, 22658411, 20514433, 23360251, 22285226, 22436396
